Relations of Homo sapiens ADNP2 in MSigDB transcription factor motif sets, through Pathway Commons

ADNP2 has its expression controlled by ATF2; ATF3; CREB1; E4F1; GABPA; GABPB2; JUN; PAX4; PCBP1; POU2F1; SP1.